Organism: Gallus gallus
Source: Gene Ontology annotations
Aspect: biological process
Evidence codes: IBA biological aspect of ancestor; IEA electronic annotation; ISS sequence or structural similarity

Genes annotated directly (1):
- VIL1 (villin 1): involved in, IBA; IEA; ISS

Further genes annotated to more specific terms (5):
- SRC (SRC proto-oncogene, non-receptor tyrosine kinase)
- KANK1 (KN motif and ankyrin repeat domains 1)
- RREB1 (ras responsive element binding protein 1)
- CORO1B (coronin 1B)
- ENPP2 (ectonucleotide pyrophosphatase/phosphodiesterase 2)

GO term: regulation of lamellipodium morphogenesis
Any process that modulates the frequency, rate or extent of lamellipodium morphogenesis.
Identifier: GO:2000392
Parent terms: is a regulation of cell morphogenesis; is a regulation of lamellipodium organization
Regulates: regulates lamellipodium morphogenesis
Child terms with annotated genes: negative regulation of lamellipodium morphogenesis (1); positive regulation of lamellipodium morphogenesis (5)
